# PSD3

Organism: Homo sapiens
Source: miEAA, NPInter mature

microRNAs (22):
- hsa-miR-1284
- hsa-miR-1297
- hsa-miR-130b-3p
- hsa-miR-18a-3p
- hsa-miR-18b-3p
- hsa-miR-26a-2-3p
- hsa-miR-26b-3p
- hsa-miR-3163
- hsa-miR-326
- hsa-miR-330-3p
- hsa-miR-340-3p
- hsa-miR-34a-3p
- hsa-miR-34c-3p
- hsa-miR-379-3p
- hsa-miR-411-3p
- hsa-miR-4465
- hsa-miR-449a
- hsa-miR-449b-3p
- hsa-miR-4735-3p
- hsa-miR-624-3p
- hsa-miR-744-3p
- hsa-miR-873-5p
